# keratinocyte activation

Organism: Mus musculus
Source: Gene Ontology annotations
Aspect: biological process
Evidence codes: IEA electronic annotation; IMP mutant phenotype; ISO sequence orthology

A change in the morphology or behavior of a keratinocyte resulting from exposure to an activating factor such as a cellular or soluble ligand. Upon activation, keratinocytes become migratory and hyperproliferative, and produce growth factors and cytokines.

Genes annotated directly (3):
- Crnn (cornulin): involved in, IEA; ISO
- Nfkbiz (nuclear factor of kappa light polypeptide gene enhancer in B cells inhibitor, zeta): involved in, IMP PMID:15491998
- Krt2 (keratin 2): involved in, IEA; ISO

Identifier: GO:0032980
Parent terms: is a cell activation
